T Cell Receptor Signaling Pathway
Mus musculus, SMPDB, Enrichment Map gene sets

Identifier: SMP0120959
Note: members projected from human orthologs

Genes (33):
- Ppp3cb (protein phosphatase 3, catalytic subunit, beta isoform)
- Prkca (protein kinase C, alpha)
- Nfkbia (nuclear factor of kappa light polypeptide gene enhancer in B cells inhibitor, alpha)
- Map2k7 (mitogen-activated protein kinase kinase 7)
- Shc1 (src homology 2 domain-containing transforming protein C1)
- Lat (linker for activation of T cells)
- Ppp3ca (protein phosphatase 3, catalytic subunit, alpha isoform)
- Raf1 (Raf1 proto-oncogene, serine/threonine kinase)
- Mapk3 (mitogen-activated protein kinase 3)
- Mapk8 (mitogen-activated protein kinase 8)
- Cd3d (CD3 antigen, delta polypeptide)
- Jun (Jun proto-oncogene, AP-1 transcription factor subunit)
- Rac1 (Rac family small GTPase 1)
- Nfkb1 (nuclear factor of kappa light polypeptide gene enhancer in B cells 1, p105)
- Plcg1 (phospholipase C, gamma 1)
- Rasgrp1 (RAS guanyl releasing protein 1)
- Map2k1 (mitogen-activated protein kinase kinase 1)
- Hras (Hras proto-oncogene, GTPase)
- Ptpn7 (protein tyrosine phosphatase, non-receptor type 7)
- Fyn (Fyn proto-oncogene, Src family tyrosine kinase)
- Fos (Fos proto-oncogene, AP-1 transcription factor subunit)
- Grb2 (growth factor receptor bound protein 2)
- Nfat5 (nuclear factor of activated T cells 5)
- Pik3r1 (phosphoinositide-3-kinase regulatory subunit 1)
- Prkcb (protein kinase C, beta)
- Elk1 (ETS transcription factor ELK1)
- Ubc (ubiquitin C)
- Lck (lck proto-oncogene, Src family tyrosine kinase)
- Cd247 (CD247 antigen)
- Map3k1 (mitogen-activated protein kinase kinase kinase 1)
- Rela (Rela proto-oncogene, NFKB subunit)
- Cd3g (CD3 antigen, gamma polypeptide)
- Syk (spleen tyrosine kinase)
